Set: MZ1-PC
Species: Homo sapiens
Database: Harmonizome dataset COSMIC Cell Line Gene Mutation Profiles
Description: cell line derived from pancreas (Catalogue of Somatic Mutations In Cancer)
Set type: cell line
Association: gene-cell line associations by mutation of gene in cell line
Measurement: gene mutation by data aggregation

Genes (266):
TBXT, SORCS1, MYCBP2, UGT3A2, INSIG1, MOG, MYH14, STARD5, CC2D2A, TUB, CACNA1B, FBXW2, BCHE, TANC2, DCTN5, WDR3, PSMB5, CD58, WDFY3, HTR3D, TRPS1, FCRL3, MARCHF7, PTPRU, NFATC2,
KCNJ12, LRP2, CCND1, TOPBP1, AS3MT, SAMD9L, TLCD5, SCN11A, KCTD3, IFT54, TRPM3, KCNJ3, OPA3, TESK2, MTPN, WWC3, ANKRD26, PGM2, BRPF3, AKAP12, EPC1, JARID2, NR2C2AP, RNF43, BTNL3,
LRP1B, LILRA2, INSYN2A, IGSF9B, ABCG5, RPE, SMG1, PLAAT5, ZNF69, SNTG2, LRFN4, TRDN, VAC14, KMT2D, CPNE8, PHOSPHO2, NEB, SYNE1, PTPRS, HTR4, ARFGAP3, ANXA9, FRMPD1, ADAM29, CNOT1,
PABPC1, CIITA, DOCK5, OR4S1, OR1M1, MEIS2, KRAS, MTMR7, ZNF354C, MIS18BP1, PAPPA2, FOXRED2, OR2L2, IFT57, FAF1, KLRC1, A1CF, ABRA, NOD2, RBM11, RBM25, INO80B, ELFN2, NLRP7, ZNF536,
RCBTB1, ZNF570, EHMT1, ADAMTS2, SOST, ADGRL2, FEZ1, ZNF729, MAPK8IP3, EBF1, PIWIL1, P4HA2, CDH23, PCDHA10, ASH1L, SLC6A5, MAGI2, CASP10, ZC3H4, TENM1, EDN3, ACSM5, TMOD4, STYK1, SCUBE1,
PPP2R1A, ZNF831, DEPDC5, GNG3, ANO1, ZNF268, HSP90AB1, OR5A2, EFCAB3, TAF8, ZNF562, ZNF451, POTEH, MAGEB6, USP16, NR2F6, ADCY5, STAT1, TSPAN17, GCN1, OR5D3, WHR1, NR1H4, KRTAP5-2, ZNF747,
GNPTAB, TLN2, ARHGAP20, WAC, OR2T27, HRH2, BTD, NFE2L3, OR4A15, RPS6KA5, CD44, KANK1, CNOT10, SLC5A5, PCDH11X, HECTD1, SHANK2, U2SURP, PCDHGA8, TIMCC, THRB, FOXA3, KLF17, NT5C2, ABCC5,
TOM1L2, MDN1, TCERG1L, OR4S2, CPS1, UBXN2B, RAPGEF4, NUDT13, CPA4, PRKDC, SPIB, DSCAML1, CYLC2, PASD1, STX2, OR5D16, ADA, MESP1, NCKAP5, PAXIP1, DOCK10, INTU, ANKRD24, WDR33, TNC,
TBL2, ARPP21, PSTK, FPGT, EPHB3, OR52E2, KIF5C, LIMS2, CNTNAP1, SPAG17, FAM90A20, IGF2BP1, PLEKHH1, CYFIP2, HS2ST1, PIP5K1A, HNRNPM, ZNF521, REST, SLC25A27, LRRTM3, DTX2, TP53, BIRC6, SACK1G,
OR2C1, LAMA1, TDRD1, CHFR, GPR37, KCNQ3, GART, ADAMTSL4, THAP10, SLC5A7, SNX25, MBD5, ZIC1, REM1, KMT2A, CDKN2A, RFC1, POPDC3, ABCC1, FBXO30, ADAD2, SDHA, RIMBP2, ZZZ3, TAFA3,
SOBP, PACS2, PLA2G4E, DIRC1, TTN, CEP250, USP25, TMEM198, CFLAR, FOXJ1, VPS13B, NLRP9, P4HTM, OR5F1, GABPA, EIF3H
